Organism: Nakaseomyces glabratus CBS 138
Source: Gene Ontology annotations
Aspect: molecular function
Evidence codes: IEA electronic annotation

Genes annotated directly (1):
- CAGL0J06798g: enables, IEA

GO term: structural constituent of cytoskeleton
The action of a molecule that contributes to the structural integrity of a cytoskeletal structure.
Identifier: GO:0005200
Parent terms: is a structural molecule activity
